# Esophagus squamous cell carcinoma

Organism: Mus musculus
Source: miEAA, MNDR precursor

microRNAs (2):
mmu-mir-375, mmu-mir-25
